Gene set: angiosarcoma
Species: Homo sapiens
Database: Harmonizome dataset PhosphoSitePlus Phosphosite-Disease Associations
Description: A malignant tumor arising from the endothelial cells of the blood vessels. Microscopically, it is characterized by frequently open vascular anastomosing and branching channels. The malignant cells that line the vascular channels are spindle or epithelioid and often display hyperchromatic nuclei. Angiosarcomas most frequently occur in the skin and breast. Patients with long-standing lymphedema are at increased risk of developing angiosarcoma. (Experimental Factor Ontology, EFO_0003968)
Set type: disease
Association: protein-disease associations where mutation of phosphosite on protein is implicated in disease
Measurement: association by literature curation

Genes (1):
GJA4
